Cell type: Myeloid cell, Bone marrow, Myeloma
Species: Homo sapiens
Database: CellMarker 2.0
Cell Ontology: CL:0000763
Papers: Identification of resistance pathways and therapeutic targets in relapsed multiple myeloma patients through single-cell sequencing. Nature medicine 2021 (PMID 33619369)
Tissue: Bone marrow
Condition: Myeloma

Marker genes (1):
- PPIA (peptidylprolyl isomerase A): experiment (PMID 33619369)
